microRNA set: Nid1
Species: Mus musculus
Database: miEAA, miRTarBase mature

microRNAs (10):
- mmu-let-7b-5p
- mmu-miR-129-5p
- mmu-miR-181a-5p
- mmu-miR-1897-5p
- mmu-miR-30e-5p
- mmu-miR-3961
- mmu-miR-466d-5p
- mmu-miR-466i-5p
- mmu-miR-466k
- mmu-miR-466l-5p
